# EFM19

Organism: Homo sapiens
Source: Harmonizome dataset Achilles Cell Line Gene Essentiality Profiles
Set type: cell line
Association: gene-cell line associations by sensitivity of cell line to gene knockdown
Measurement: relative cell proliferation

Increased fitness (356):
GGH, SCAF11, TSC1, SLC25A33, TFG, MYH9, DSG1, AIPL1, CD59, RRAGA, HLX, GAB1, PIGK, UBE3A, GNA13, LMO1, XYLT2, CTSC, NFKBIB, HAND2, AIF1L, MOCS3, FOXS1, CDX4, GMPS,
CD151, RNF183, RP1, HDAC7, ATP11A, MYL12A, EWSR1, FBXO3, FURIN, CALML5, CDK19, ADAM17, ROCK2, SBK1, ADAM29, TPM2, GNAL, ZNF462, KAT7, CDC34, NR5A1, PIM1, MS4A6E, PCYOX1, OPN5,
QRFPR, IL16, TGFB2, CEPT1, GCNT2, CST4, GEN1, ALG6, CYP1A2, RGS9, SLC25A13, RAB11FIP3, CTNNB1, PHOX2A, SYCP2L, CPN1, CYP11A1, PTEN, SAG, ZNF835, ZNF665, DRC8, FCER1A, ZNF35, GRK5,
PECAM1, CTSA, MNX1, CBLB, PLSCR1, TPK1, ITGB3BP, LEPROT, SLC31A1, KCNA1, CD36, UBE2D3, CBFB, ART5, SLC10A4, GUCA1A, CHRNB1, ROBO3, EPC1, TAF10, TEAD3, COBL, PAPPA, NTRK3, SLC10A6,
TCEAL1, LPAR3, MBL2, SERPING1, CPA4, WEE1, PAPOLG, ANAPC16, RGR, IFIT3, ADCK1, KCNE1, EAF2, ACSL3, JMJD6, APOBEC3F, DNAJC10, ADARB2, ARHGEF12, OR56B1, WNT4, SERPINB5, ARHGAP26, GATA6, TCF7,
ZBTB24, ZBTB17, ATP1B1, RAC3, NCAN, SOX9, ANAPC2, MARCO, YWHAB, EDN1, GPM6B, INSR, RNASE8, IL4, HERC1, FER, AK3, ZNF711, FBXL20, IKZF2, PNPLA6, RARS2, CHRNA3, DDX31, MYL12B,
CITED2, PROC, PRDX6, DMAC2L, ADAMTS16, PLXNB2, KRT79, PRSS30P, GPA33, HPS6, TAF3, PARP6, TSTD2, ZNF222, SLC16A1, KRT17, H2BC5, CBS, AKNA, PDE7B, HIPK4, PDHA1, UMODL1, IL36A, SCN1B,
BAZ1A, SLC35H1, NT5M, TRHR, OR5M1, KCNK10, SCARF1, PLPP2, IRF9, MAPK9, CDC42, WFDC10B, ESX1, IRF6, LOC390877, HSDL2, GPR119, DLL3, FZD4, SAP30L, CHRNA1, EXOSC4, DLG4, APBB3, IDH2,
GABRR3, DIDO1, TULP3, LSAMP, HMSD, MAPK14, TNFRSF13C, IMPACT, ATP6V1C2, PLD6, EED, ZNF787, DBH, CIB2, YME1L1, SMARCC1, STAT5A, TAS2R42, ABHD2, GABPB1, CRMP1, IGBP1P1, GNS, MED16, CDH13,
SRI, SOX7, RHOA, SEMA7A, CACNA2D4, WFDC5, KHDRBS2, IRF1, GK, SPR, CSNK1G3, ZNF585A, SLC1A7, PCDHGA5, IL1RN, ZNF626, ARSF, PRDX1, ABHD13, CLN8, CYP27C1, CAMK1D, GLUL, MAST4, CITED4,
LYPLAL1, NPTXR, ATCAY, ITPKA, CLDN18, ZNF702P, IL7, NTRK1, EML2, FGF21, ABCB11, RBM5, EPRS1, ADCYAP1R1, NCR1, ABCB5, SORBS1, CETP, FUT6, TCEA1, UBE2G1, DRAP1, S100A4, MEX3D, ORM1,
KLK15, CPT1B, USO1, CERT1, HLA-DRB6, TWNK, IGBP1, CHD1, SLC37A1, RXFP4, STX6, ARSA, ST13, SYT10, TMPRSS5, JAK3, AMDHD1, FZD3, B3GAT3, DCP1A, PLXNA3, BRD2, WDR18, HLA-DRB4, PDE6G,
NME5, CCNT1, DOCK5, PCDHGC3, ADGRE5, KCNH8, CPAP, TRIP6, TIRAP, MYCN, KCNJ15, PDCD6IP, GH1, PLXNA4, OVCA2, MAPT, ZNF707, NMNAT3, SLC2A1, TRPM3, CST2, GHSR, SLC30A1, ISL1, PTCH1,
OR13A1, H2BC14, IL25, CCNJ, COG2, ATXN7, USP1, PCCA, SLK, SLC25A18, CERS5, ARSL, CYB561, QRSL1, ZNF195, SLC16A7, TSC2, SLC1A5, BCL2L11, GAD2, HRG, FOXR1, MTCH2, DDX4, SCYL3,
POLR3G, TRIM63, EDA, LOC441528, OR3A1, TXNDC5

Decreased fitness (400):
CCNA2, POM121, POM121C, PIK3CA, ZNF148, HUWE1, PDPK1, IMMP1L, PRKD3, CIC, LCN15, PSMC5, LOC729739, GPSM1, TGM5, SRRM1, UBE2H, KLF10, BBS1, NAA38, RBBP6, ANKRD17, MAP3K11, SNRPB2, AKT1,
SEPHS1, FOXK1, ARSB, ADSS2, URI1, H3C1, UQCRQ, PHF5A, PRPF38B, UBR5, HOXA10, ADGRL2, RANBP2, KDM1A, RNASET2, SMAD4, SRSF2, PLRG1, PPFIBP1, BMAL1, SDS, MAP3K7, OR3A3, LRRK2, RHEB,
ARHGEF3, TLE3, INTS6, ITGAM, KLHL4, RICTOR, ZIK1, SNRPD1, DNAJC7, TRIML1, DNM1L, CHEK2P2, TXNL4A, H2AC15, MRPL12, PSMC4, PHF23, PDCL3, FBXW11, PAPOLA, SOX6, CLNS1A, SLC30A9, NUP93, ZC3H18,
ZMIZ1, NUP98, ADRA1B, CACNA2D2, WNK1, L3MBTL4, CARD9, HOXA6, PSMD9, HOXD11, MPPED1, NPTX2, BIRC6, PMF1-BGLAP, ACACB, PER2, HPCAL1, BAAT, CTAGE1, USF2, CDK4, ARL2-SNX15, OSTM1, DPEP2, NACA4P,
SLC10A5, KAT2A, PRPF38A, HSPA9, MTOR, IDE, MAPKAP1, COPS5, SPDEF, EBF2, AHCY, RBM26, IRF2BP1, UCN, TRIP12, METAP2, ARCN1, THAP12, TLR6, COX6A1, DHX16, MAP3K4, CRX, UBE2E3, ADA2,
GRK7, NPHP4, MYBL2, RRAGC, SNRNP200, CSNK1A1, FNTA, BRAP, PMPCB, KIT, PRPF8, ERBIN, SNU13, PRMT1, ZIC5, EIF5B, EIF2B4, PAICS, ASH2L, PSMD12, PMVK, UBXN6, PRKCZ, FOXA3, ZNF788P,
SEC13, BCAR3, KAT14, BIRC2, HNRNPM, EP300, PCDHGA10, POLR2D, YBX1, CDK11B, GIMAP4, TFAP2C, RFX2, LHX5, SNRNP70, VPREB1, UBA52, PSMD14, SRRT, CYBRD1, ADCK5, EIF3F, RPS6KL1, TSPOAP1, PCDHA8,
AMDHD2, ZNF141, NDUFB9, CYP2W1, SUMO2, GUSBP1, PLA2G2A, INTS4, GK2, PLOD2, ACTB, DLD, UBC, FYN, SLC39A13, ARIH1, ADAT3, EIF3G, CYB5A, UBR2, ZNF576, CENPA, MAX, ADGRF5, FUBP3,
TAS2R9, RNF149, OCRL, TFAP2A, UBE2L3, TBC1D9B, CALM2, FOXK2, MET, ARHGAP20, COQ3, GRIK3, IL18, CHRM4, CTSE, ZFP62, LBX1, SLC16A5, TPCN2, AKT2, ICMT, FOXA1, MMP8, MLC1, ANK2,
MRM3, ITGA2B, RBM22, POLR2F, MTHFD1, PDGFRA, HCCS, SF3B1, OR7C2, SRSF7, COX7C, PAK5, SIN3A, PDE1A, ABCA6, DNAJC8, NSMCE1, ST3GAL3, OR2S2, RAP2C, WNT10B, POLR2C, NSF, NDUFA9, PPP1R15B,
PRPF31, FBXO11, SHC4, MAN2A1, CD8B, ATP6V0A4, PPIE, AHCTF1, ZRANB2, ZNF267, ELAC2, DTX1, WT1, EIF3J, PPP1R10, HNRNPA1L2, CCND1, NACA, SNX15, ADGRG5, SSB, CUL1, SLC17A7, MAP3K8, DHX9,
ABLIM1, OLIG3, HS6ST1, PPP2CA, SFPQ, ITGA4, FECH, CLIP1, ZNF721, ZC3HC1, ARHGAP17, GRSF1, FOXD4L5, OGG1, PNP, CBLL1, CLSTN2, RFC1, RHOQ, SSRP1, LILRA2, PRSS33, UBA1, DHPS, INTS4P2,
ZCCHC13, TGFBR3, RAB22A, RASA1, RTEL1-TNFRSF6B, NEDD8, STAT3, SEMA6D, LSM4, SIAE, PIK3CD, TNPO3, RPS9, PLAU, AHCYL1, GPR19, COPZ1, BAG6, NDUFA10, OGFOD2, SOD1, USP39, H4C13, SGO1, CWC22,
PLSCR2, SF3A1, HSPA8, PQBP1, CUL3, HIPK1, CCT5, LSM6, CLTA, IL1R1, LRPPRC, PPWD1, FAF2, TRPS1, DLAT, SULT1C2, NAPSA, SIX6, DMRT1, TSC22D2, HNRNPA2B1, POLA1, OTX2, ARHGAP35, CST11,
L3MBTL2, SREBF2, PBX1, CAPZB, SNRNP27, RPS3, ARHGAP29, IRX3, RPS6KA4, ADIPOR1, SMARCB1, AHR, NACA2, DR1, DARS1, GTF3C1, EIF3I, SLC3A2, BGLAP, ZNF83, SOX14, CAD, METTL4, PTPRN2, MIS18BP1,
CPSF3, SRSF3, HNRNPA3P1, PAPPA2, ANP32B, TWIST2, SPEN, ARNT, UCHL3, RPAP1, RPS4X, MCM5, PSMA2, CDK2, MAT1A, KISS1, ZNF497, TCOF1, DDX46, P3H1, AAK1, MAGED1, TK1, FGF17, PDILT
